hsa-miR-6804-5p
Homo sapiens, DIANA-TarBase v9

Targets supported by HITS-CLIP (58):
PCDH11X, ADGRG1, MMP16, YWHAG, CHST15, VDAC3, PDS5A, DYRK2, PRRC2C, UBE2K, RICTOR, ADNP, FCF1, PTPRK, ACTG1, RTN1, CPEB4, FUS, ZNF609, TUBB2A, UNC5A, MARK1, SYT1, PCM1, NCKAP1,
PM20D2, NPTX1, ENSG00000259371, GNB2, PDE4B, MCRS1, DISP3, NAV1, NHSL3, ATP2B2, CLPTM1, MACF1, ARHGEF40, YWHAQ, FAT3, TET3, MED1, ANKRD17, SYNGAP1, FBXO25, DCAF11, GNB1, MARCKS, MT-CO2, ZNF281,
ARID1A, KLHL22, MYADM, MAT2A, CERS2, ENSG00000198211, TOX4, NCOA6
